# Congenital torticollis

Organism: Homo sapiens
Source: Enrichr library Rare Diseases AutoRIF ARCHS4 Predictions
Set type: genes associated with a disease
Resource: https://amp.pharm.mssm.edu/geneshot/

Genes (200):
ACTN1, ADAM33, ADAMTS2, ADGRA2, ADH1B, AEBP1, ALDH1L2, ANGPTL2, ANXA6, ARHGEF17, ATP2B4, BGN, BMP1, C1R, C1RL, C1S, CALD1, CAVIN1, CCDC80, CD151, CD248, CD81, CDH11, CEMIP, CHPF,
CHPF2, CKAP4, CLMP, CNOT12, COL12A1, COL15A1, COL16A1, COL1A1, COL1A2, COL3A1, COL5A1, COL5A2, COL6A1, COL6A2, COL6A3, COPZ2, CREB3L1, CRTAP, CTDSP1, CTHRC1, CTIF, CTSK, CYB5R3, CYBRD1, CYTH3,
DCN, DDR2, ECE1, ECM2, EFEMP2, EHD2, ELN, EMILIN1, EPAS1, EVC, EXT1, FAM114A1, FBLN1, FBLN2, FBLN5, FBN1, FKBP10, FKBP9, FMOD, FN1, FRMD6, FSTL1, GAS6, GREM1, GSN,
H6PD, HDLBP, HEG1, HTRA1, IGFBP4, IGFBP6, IL13RA1, ISLR, ITGA11, ITGB5, ITGBL1, JCAD, KANK2, KIRREL1, LAMA2, LAMA4, LAMB1, LAMB2, LAMC1, LAMP1, LASP1, LGALS1, LIMS2, LMNA, LMO7,
LOX, LOXL1, LOXL2, LRP1, LRP10, LTBP2, LUM, MARVELD1, MFAP4, MFAP5, MFGE8, MGAT1, MMP14, MMP2, MRC2, MRGPRF, MVP, MXRA5, MXRA8, MYH9, MYL9, MYLK, MYO1C, MYOF, NAGLU,
NBL1, NDST1, NEK7, NFE2L1, NIBAN2, NID1, NNMT, NUCB1, OAF, OSMR, PARVA, PCDHGA12, PCOLCE, PDGFRB, PLOD1, PLXNB2, PODN, POFUT2, PRRX1, PRRX2, PTK7, PXDC1, PXDN, RAB11FIP5, RCN3,
RECK, RRAS, RRBP1, SCARF2, SDF4, SEC61A1, SERPINF1, SERPING1, SERPINH1, SH3PXD2A, SH3RF3, SKI, SLC12A4, SLC38A10, SLC39A13, SLC39A7, SLIT3, SNX33, SNX9, SOD3, SORBS3, SPARC, SSC5D, STC2, SVEP1,
SYDE1, TAGLN, TBC1D2B, TFE3, TGFB1I1, TGFBR2, TGOLN2, THBS1, THBS2, TIMP2, TLN1, TMEM119, TNFRSF1A, TNS1, TNS2, TPM2, TPM4, TRAM2, TRIM8, TWIST2, VASN, VEGFC, ZCCHC24, ZNF469, ZYX
